GO term: regulation of exocyst assembly
Species: Homo sapiens
Database: Gene Ontology annotations
Description: Any process that modulates the frequency, rate or extent of exocyst assembly.
Identifier: GO:0001928
Parent terms: is a regulation of protein-containing complex assembly
Regulates: regulates exocyst assembly
Aspect: biological process
Evidence codes: ISS sequence or structural similarity

Genes annotated directly (1):
- RALB (RAS like proto-oncogene B): involved in, ISS
